Organism: Mus musculus
Source: Gene Ontology annotations
Aspect: molecular function
Evidence codes: IBA biological aspect of ancestor; IDA direct assay; IEA electronic annotation; IMP mutant phenotype; ISO sequence orthology; ISS sequence or structural similarity; TAS traceable author statement

Genes annotated directly (4):
- Cpt1c: enables, ISO
- Cpt1b: enables, IMP (part of carnitine shuttle) PMID:18023382; IDA (occurs in mitochondrial intermembrane space) PMID:34610308; TAS PMID:8830050; IEA; 3 more
- Cpt1a: enables, IDA (occurs in hepatocyte) PMID:12920182; IMP PMID:16169268; IMP PMID:17030509; IEA; 3 more
- Cpt2: enables, IMP (part of carnitine shuttle; occurs in mitochondrial matrix) PMID:28916721; IEA; ISS; IBA; 1 more

Shown not to apply (1):
- Cpt1c : enables, ISS

GO term: carnitine O-palmitoyltransferase activity
Catalysis of the reaction: palmitoyl-CoA + L-carnitine = CoA + L-palmitoylcarnitine.
Identifier: GO:0004095
Parent terms: is a carnitine O-acyltransferase activity; is a O-palmitoyltransferase activity
